# negative regulation of amniotic stem cell differentiation

Organism: Homo sapiens
Source: Gene Ontology annotations
Aspect: biological process
Evidence codes: IMP mutant phenotype

Any process that stops, prevents or reduces the frequency, rate or extent of amniotic stem cell differentiation.

Genes annotated directly (1):
- REST (RE1 silencing transcription factor): involved in, IMP PMID:20942606

Identifier: GO:2000798
Parent terms: is a negative regulation of mesenchymal stem cell differentiation; is a regulation of amniotic stem cell differentiation
Regulates: negatively regulates amniotic stem cell differentiation
